Organism: Homo sapiens
Source: DGIdb

Targets (4):
- CYP19A1 (cytochrome P450 family 19 subfamily A member 1): inhibitor; GuideToPharmacology
- CYP11A1 (cytochrome P450 family 11 subfamily A member 1): inhibitor; GuideToPharmacology
- CYP7A1 (cytochrome P450 family 7 subfamily A member 1): inhibitor; GuideToPharmacology
- CYP11B1 (cytochrome P450 family 11 subfamily B member 1): inhibitor; GuideToPharmacology

Compound: (2S,4S)-KETOCONAZOLE
